# reflex epilepsy

Organism: Rattus norvegicus
Source: Rat Genome Database disease ontology annotations
Evidence codes: IDA direct assay; IEP expression pattern; IMP mutant phenotype

A variable age at onset electroclinical syndrome that is consistently induced by identifiable and objective-specific triggers, which may be an afferent stimulus or by the patient's own activity.

Genes annotated directly (3):
- Abat (4-aminobutyrate aminotransferase): IDA PMID:9706369
- Kcnj10 (potassium inwardly-rectifying channel, subfamily J, member 10): treatment, IEP PMID:30813600
- Trpv1 (transient receptor potential cation channel, subfamily V, member 1): treatment, IMP PMID:29105300

Further genes annotated to more specific terms (1):
Abcb1a

Identifier: DOID:2548
Synonyms: AGS; cursive epilepsy; Cursive Reflex Epilepsy (Running); Decision Making Reflex Epilepsy; eating-induced epilepsies; Eating Induced Epilepsy
Parent terms: is a variable age at onset electroclinical syndrome
Child terms with annotated genes: Audiogenic Epilepsy (1)
